GO term: response to blue light
Species: Gallus gallus
Database: Gene Ontology annotations
Description: Any process that results in a change in state or activity of a cell or an organism (in terms of movement, secretion, enzyme production, gene expression, etc.) as a result of a blue light stimulus. Blue light is electromagnetic radiation with a wavelength of between 440 and 500nm.
Identifier: GO:0009637
Synonyms: blue light response; blue-light response; response to blue light stimulus
Parent terms: is a response to light stimulus
Aspect: biological process
Evidence codes: IEA electronic annotation; ISS sequence or structural similarity

Genes annotated directly (3):
- DCT (dopachrome tautomerase): involved in, IEA
- OPN3 (opsin 3): involved in, IEA
- TYR (tyrosinase): involved in, ISS; IEA
